Organism: Mus musculus
Source: miEAA, miRTarBase mature

microRNAs (16):
- mmu-miR-153-3p
- mmu-miR-1843a-5p
- mmu-miR-1903
- mmu-miR-203-3p
- mmu-miR-208a-5p
- mmu-miR-25-3p
- mmu-miR-296-5p
- mmu-miR-3092-3p
- mmu-miR-32-5p
- mmu-miR-363-3p
- mmu-miR-367-3p
- mmu-miR-448-3p
- mmu-miR-669i
- mmu-miR-669j
- mmu-miR-92a-3p
- mmu-miR-92b-3p

microRNA set: Zfp300
